Beckwith-Wiedemann syndrome due to imprinting defect of 11p15
Homo sapiens, Orphanet rare diseases and associated genes

Identifier: ORPHA:231117
Parent terms: is a Beckwith-Wiedemann syndrome

Associated genes (3):
- H19 (H19 imprinted maternally expressed transcript): role in the phenotype, PMID:21863054 PMID:20803657 PMID:20301568
- IGF2 (insulin like growth factor 2): role in the phenotype, PMID:21863054 PMID:20803657 PMID:20301568
- KCNQ1OT1 (KCNQ1 opposite strand/antisense transcript 1): role in the phenotype, PMID:12019213 PMID:20803657 PMID:20301568
